Gene set: Posterior parietal association areas, layer 6b
Species: Mus musculus
Database: Enrichr library Allen Brain Atlas
Set type: genes expressed above or below the brain average in a brain structure
Resource: http://www.brain-map.org/

Up-regulated or higher (301):
Mapk8ip1, Pip5k1c, Vps13b, Satb1, Polr3gl, Mmgt1, Creg2, Wnt9a, Ulk3, Mib2, Gfra2, Rnf111, Or4n5, Rell1, Ntm, CCL21, Igfbp4, Tbpl2, Dlgap4, Clock, Pfn1, Egfl7, Opn1sw, Il17ra, Vipr1,
Wipf2, Gipc1, Sytl2, Mmp27, Pim3, Dstn, Adpgk, Nudt4, Bicra, Atp9b, Cdipt, Pmpca, Dusp3, Tanc2, Satb2, Tbr1, Washc3, Rundc1, Rap1gds1, Mical3, Bcl2l14, Serinc2, Gpr161, KIAA1715, Gpr21,
Sppl3, Cdkn1a, Myo5a, Rgr, Hspbp1, Slc72a1, Sorcs3, Hdlbp, Crebbp, Bend5, Hddc3, Gale, Rxylt1, Ssbp3, Fem1b, Atp1a1, Psd3, Actc1, Chsy3, Dyrk2, Nap1l3, Afap1l1, Tpd52, Mrpl48, Ccn1,
Mmp17, Lrrc15, Slc13a1, Cdh12, Faf2, KIAA1462, Stx1a, Setd1a, Slc8a1, Apbb1ip, Pak5, Pomgnt1, Dkk3, Camk1g, Tbc1d24, Meis3, Klrb1, Arfip2, Slc7a1, Sstr4, Fadd, Tle4, Cdca3, Sdk2, Igsf9b,
Dlst, Ubxn1, Bpifb3, Fhip1b, Dok3, Rp9, Rgs7, Nfix, Dhx57, Rab11fip4, Unc45a, Atrx, Gins1, Adipor1, Osbpl10, PCDHGB3, Klf9, Cep57, Castor2, Ppid, C16ORF91, Adam15, Gnl2, Pcdha12, Atp8b2,
Rock2, Igsf21, Oxct1, CXORF56, Klhl22, Srp68, Nptx2, Atp2a2, Nemp1, Dnaja3, Ttc7, Ngrn, Spaca3, Doc2a, Herc4, Cyp2r1, Slc7a13, Or9q1, Zmat2, Zfyve1, Prickle1, Arl16, Sack1f, Tmem132a, Nr4a1,
Slc60a1, Lin28a, Slfn5, Fbxl5, Dync2i1, Higd2a, Srp54a, Jsrp1, Pdzd11, Midn, Pde1a, Cyfip2, Zfp281, Med17, Spred2, Ppp4r2, Foxg1, Tpst2, Bltp1, Nedd1, Polr3h, Chrm3, Lpcat4, Cacnb4, Tmem82,
Kcnh7, Gadd45b, Cyb561, Pdlim1, Hs3st2, Akirin1, Pqbp1, Extl1, Tle1, Maf1, Tmem63c, Helb, Ppm1b, Osbpl3, Trim63, Mapk9, C14ORF93, Unc13a, Yipf3, Gnl1, Sun1, Cenpb, Ier5, Trim39, Gpa33,
Pex11a, Vps13a, Rictor, Dennd5b, Adgra1, Rock1, Tsga10, Krt80, Cd34, Vti1a, Mapk10, Ndufc2, Pop4, Abcb6, Smyd5, Nme4, Drd3, Fnbp4, Lratd2, Sox8, Sgtb, Hmgcr, Kat14, Ndfip2, Usp13,
Kdm1a, Rb1, Prpf8, Tmem33, Dusp6, Thpo, Fgf6, Ppp1ca, Prkcb, B3galt2, Cggbp1, Or14j1, Ephb6, D130043K22Rik, Pip5k1a, Zmiz2, Entrep2, Trib1, Pip4k2a, Slc4a10, Clk3, Wdr5, Tnpo2, Clptm1l, Gadd45a,
Ferry3, Katnal1, Rnf24, Dpy30, Efhd2, Spag6, Zmynd8, Rhobtb2, Cyrib, Mta2, Spred3, Myl4, Nr3c2, Smap1, Ptprs, Arhgap25, Elp2, Arhgap26, Adnp2, Brd9, Atpaf2, Zbtb16, Wdr54, Septin9, Hivep1,
Phyh, Psmf1, Afg1l, Cdh11, Zbtb7a, Mphosph6, Zscan21, Fbxo9, Lsm6, Marchf5, Chrd, Scg3, Lima1, C2ORF70, Ptpn11, Dctn2, Nr3c1, Dkkl1, Gzf1, TAS2R13, Ube2d1, Insm2, Grm3, Gpd2, Ctnnd2,
Aqp2

Down-regulated or lower (300):
Abcc6, Abcg2, Abcg8, Abhd3, Abhd5, Actbl2, Adam28, Adamts12, Adcy10, Agmo, Ahnak, Ahsg, Ak8, Akr1d1, Aldh9a1, Amdhd2, Amigo2, Ampd3, Amy2b, Angpt1, Angptl4, Anxa2, APOBEC3B, Apool, Aqp4,
Arhgef10, Art4, Artn, Asb4, Atf3, B3gnt8, Baiap3, Bche, Best2, Bicc1, Birc5, Bpifa1, Bpifa3, Brs3, Btbd16, C10ORF11, C11ORF97, C15ORF26, C1ORF189, C2ORF82, C5ORF63, Calb2, Capn13, Capza1, Cav1,
Ccdc78, Ccne2, Ccrl2, Cd48, Cd69, Cd86, Cdh23, Cdhr1, Cdk1, Cfd, Chad, Chrm5, Cnpy1, Col11a1, Col5a2, Col6a6, Colec12, Cox4i2, Crybg2, Cubn, Cul7, Dapl1, Dcaf10, Dcbld1, Dcdc5,
Dck, Dcp1b, Ddx3x, Dipk1c, Dlk1, Dmc1, Dnajb13, Dnajc1, Dnase2a, Dppa4, Dsp, Dtna, Ece2, Eddm3b, Edem1, Efemp1, Elmo1, Elof1, En1, Enox2, Entpd2, Epx, Etaa1, Fblim1, Fcgrt,
Fgl1, Fign, Fmo5, Foxa1, Frem2, Galnt1, Gemin4, Gfus, Glra1, Glra3, Gpr101, Gpr82, Grem2, Grin3b, Ngb, H1f8, Hck, Hcn3, Hmga1, Hopx, Hoxb13, Hpcal1, Hsd17b2, Htr2b, Htr2c,
Idh1, Ift52, Igsf1, Il17rb, Il1r1, Impg2, Insl5, Irf1, Isoc1, Isyna1, Itga2, Itih3, Jmjd8, Kcne4, Kcnj13, Krcc1, Lamb2, Lctl, Ldoc1, Lfng, Lgals8, LGALS9B, Lhfpl3, Lhx5, Lilrb4a,
Lmbr1l, Lrch1, Lrrc27, Ltbp3, Ly6g6d, Magt1, Maob, Ebf3, Masp2, Mcm4, Med8, Mep1b, Mmel1, Mmp9, Mpzl2, Ms4a13, Mustn1, Mvk, Mylk, N4bp2, Nalcn, Nat1, Necab2, Nell1, Neurl2,
Nr2e3, Nrg4, Nrp2, Nts, Or11h6, OR1I1, Or4c3, P2rx6, P2ry10, P2ry14, Palb2, Pappa, Pappa2, Pard6g, Parva, Pbx3, Pcsk6, Pdgfrl, Pdss2, Peg10, Phactr2, Phox2a, Pigv, Pla2g4a, Plcb3,
Plekhf2, Plekhg2, Plk3, Plscr1, Pold2, Ppcs, Ppp1r27, Prdm6, Prmt6, Prrx2, Prune2, Pth1r, Pts, Pudp, Rasa4, Rc3h1, Rec8, Ret, Rgs1, Rinl, Rit2, Rpl12, Samhd1, Scarb1, Scpep1,
Sema3d, Serpind1, Serping1, Serpinh1, Sgpp1, Sh2d1b1, Shh, Skap1, Slc15a3, Slc17a6, Slc22a13, Slc22a15, Slc22a5, Slc25a15, Slc25a24, Slc2a4, Slc41a3, Slc4a4, Slc6a12, Slc8a3, Smoc1, Smtn, Snx20, Snx22, Sox13,
Spag16, Sparc, Srebf1, Stab1, Steap1, Steap2, Steap4, Syce3, Tafa4, Tap1, Tas1r3, Tas2r138, Tbc1d4, Tbxas1, Tcn2, Tdrd1, Tek, Polk, Tex12, Tfpi, Tgfbr2, Tigd4, Tlr7, Tmc4, Tmco4,
Tmem120b, Tmem160, Tmem239, Tnk1, Tpcn2, Traf3ip2, Trpm3, Txnip, Uap1l1, Umodl1, Vat1l, Vpreb3, Wee2, Wfdc5, Wtip, Xkr8, Zbtb49, Zfhx3, Zfp503, Zfp580, Zfp618, ZNF395, ZNF420, Znhit6, Zswim2
